RELA (RELA proto-oncogene, NF-kB subunit)
Homo sapiens, ChEA3 tissue library, liver

Content: genes co-expressed with the factor in samples of this tissue

Co-expressed genes (300):
IER3, CSF3, LHX6, MEDAG, RELB, ANGPTL4, FAM89B, INHBA, PPP1R18, DUSP8, TNFAIP6, ADAMTS4, RHCG, IL1A, SAMD4B, LEP, DDIT4, PHC2, RNF19B, MCHR1, STC1, INSL5, CEMIP, HAS1, TNIP1,
ADM, LTBP3, BTN2A1, KAT5, AGAP3, MED15, LL0XNC01-240C2.1, GFPT2, SMTN, CXCL8, RP11-314N13.10, CFAP96, RHBDF2, IL23A, MMP2, SCYL1, ITPKC, CERK, PPP2R5B, KLF16, HILPDA, NMB, DVL1, SUSD6, FAM219A,
ZYX, C11orf68, TMSB4XP1, AC092610.12, GGTLC1, TBC1D20, ZC3H12A, ABI3BP, RIPK2, PI15, AC108448.2, TGFB1, P4HA3, AP000349.1, AP000349.2, PFKFB3, PDGFB, AMPD3, MED26, GSK3A, RP11-146F11.2, FBRS, RNH1, ELL, BCL6,
TGFBI, TPT1P6, PITX3, PIM3, NFKB2, DNASE2B, RASD2, KRTAP5-5, AC079325.5, OR4F8P, BCL7B, ARTN, NYAP1, TICAM1, LIMK1, SART1, RP11-700P18.2, CD151, HTRA3, TRAF3IP2, TESK1, HSPB2, ZNF653, NBL1, MRGPRX3,
BCAS2P1, UTF1, PPP1R37, RPL3P13, MMP3, RP11-63K6.4, SH3GL1, HSPG2, LEMD2, VEGFB, UBE2V1P11, DBIP2, RP11-20O24.4, CARM1, ARHGEF19, RPL39P34, RP11-357K9.2, NFKBIL1, MEN1, NRXN2, ENO2, IGLJ1, SEMA4B, RP4-706A16.3, MAP3K11,
RP11-26H16.4, PTPN1, NFKBIE, CSNK1E, AC009474.2, EIF5AP4, TNFAIP3, CIC, BHLHE41, RP11-51L5.2, CSF1, RP11-419N10.5, CLMP, ESX1, RP11-585F1.8, SIN3B, AC006026.1, STC2, RP11-392E22.3, SH3BP4, HRAS, DCLRE1CP1, LDHAL6DP, HMGA1P5, KCNK7,
EIF4BP4, IGFBP5, OSBPL5, DLG4, RIC8A, DEFT1P, PRKD2, HNRNPA1P63, CH17-124M20.1, GAB2, GAPDHP52, MTND3P21, NOTCH3, KRTAP5-1, KRT18P50, WIZ, INF2, PWWP2B, CASC3, PPARD, FBXW4P1, CHMP4B, ELK1, IL6, RCN3,
LCN1, PPP1R14C, RP11-163O19.8, AC255361.1, DUSP7, RHOQ, MRRFP1, ISLR, CSF2, ZDHHC5, HK2, CTB-47B8.1, RARA, HTR6, CRTC2, SBNO2, ATF6B, ARHGDIA, MYO9B, AC079741.2, GNRH1, MED25, SNAI1, MLLT1, OR1F12P,
DMRTC1, LMF2, TRBJ2-6, YIPF2, RPSAP61, CYP1D1P, TRIM8, SLC35E4, SCT, CXCL3, RP11-147K6.1, MEF2D, VEGFA, TMIE, SBSN, CNN2P9, DENND3, RAB11FIP5, RPL23AP41, CCDC9, RPL5P21, MAPK11, FBLN7, ATP5MC2P4, SCAMP4,
RP11-746M1.8, REPIN1, GDI1, RPL5P12, ICAM1, SF3A2, ZNF598, GBP2, METRNL, PLPPR2, LDHA, HDAC10, UBTD1, KLF7, TTC4P1, RBCK1, STRN4, PLEKHG5, PLEKHN1, ERF, CTC-340A15.1, MYPOP, ADPRHL1, RFX1, TRBV4-1,
FUNDC2P4, RPL13AP, TRIM47, SYDE1, SLC37A3, SIRPA, XYLT1, HSF1, LRP10, TMEM240, PRRX1, RAC1P3, ATF4P3, GARIN5B, TCF15, PCNX3, RP11-14K2.1, RP11-1070B7.2, PTPN23, LRRC56, BAG6, TFPI2, SH2B2, CACNB1, RP11-79D8.2,
GNL1, PPP1R13L, TBKBP1, DDA1, SF1, RP11-730A19.7, FBXO32, UBALD2, MTND1P22, C1orf159, PML, DOCK6, ZBTB17, TPT1P7, GNB2, TNIP2, SF3B2, TXNP5, XAB2, RPS6KA4, STAC2, GOLGA2, ADAM12, RNF44, DTX3
